Compounds and their targets, Probes & Drugs
Organism: Homo sapiens

PD170600: LOXL2 (covalent; biochemical pActivity 6.1; cellular pActivity 6.1); LOX (biochemical pActivity 5.5)
PD137322: LOXL2 (covalent; biochemical pActivity 6.21; cellular pActivity 6.22)
PD170549: LOXL2 (covalent; biochemical pActivity 6.26; cellular pActivity 6.26)
PD170556: LOXL2 (covalent; biochemical pActivity 6.36; cellular pActivity 6.22)
PD170555: LOXL2 (covalent; biochemical pActivity 6.37; cellular pActivity 6.37)
PD170620: LOXL2 (covalent; biochemical pActivity 6.3; cellular pActivity 6.3); LOX (biochemical pActivity 4.8)
PD169092: LOXL2 (covalent; biochemical pActivity 6.43; cellular pActivity 6.43); LOXL3 (cellular pActivity 5.17); LOX (covalent)
PD137541: LOXL2 (covalent; biochemical pActivity 6.43; cellular pActivity 6.68); LOX (cellular pActivity 5.55)
PD170562: LOXL2 (covalent; biochemical pActivity 6.46; cellular pActivity 6.46)
PD170559: LOXL2 (covalent; biochemical pActivity 6.47; cellular pActivity 6.47)
PD170565: LOXL2 (covalent; biochemical pActivity 6.4; cellular pActivity 6.4)
PD170558: LOXL2 (covalent; biochemical pActivity 6.4; cellular pActivity 6.41)
PD170570: LOXL2 (covalent; biochemical pActivity 6.55; cellular pActivity 6.55)
PD170564: LOXL2 (covalent; biochemical pActivity 6.59; cellular pActivity 6.59)
PD170569: LOXL2 (covalent; biochemical pActivity 6.59; cellular pActivity 6.59)
PD170629: LOXL2 (covalent; biochemical pActivity 6.5; cellular pActivity 6.5); LOX (biochemical pActivity 6.4)
PD170561: LOXL2 (covalent; biochemical pActivity 6.63; cellular pActivity 6.63)
PD170568: LOXL2 (covalent; biochemical pActivity 6.72; cellular pActivity 6.72)
PD170557: LOXL2 (covalent; biochemical pActivity 6.74; cellular pActivity 6.74)
PD170567: LOXL2 (covalent; biochemical pActivity 6.76; cellular pActivity 6.76)
PD137314: LOXL2 (covalent; biochemical pActivity 6.8; cellular pActivity 6.84); LOX (cellular pActivity 4.75)
PD170622: LOXL2 (covalent; biochemical pActivity 6.9; cellular pActivity 6.9); LOX (biochemical pActivity 4.8)
PD170610: LOXL2 (covalent; biochemical pActivity 6.9; cellular pActivity 6.9); LOX (biochemical pActivity 5.5)
PD170594: LOXL2 (covalent; biochemical pActivity 6.9; cellular pActivity 6.9); LOX (biochemical pActivity 6.1)
PD137262: LOXL2 (covalent; biochemical pActivity 7.0; cellular pActivity 7.12); LOX (cellular pActivity 4.68)
PD170612: LOXL2 (covalent; biochemical pActivity 7.3; cellular pActivity 7.3); LOX (biochemical pActivity 5.9)
PD170604: LOXL2 (covalent; biochemical pActivity 7.6; cellular pActivity 7.6); LOX (biochemical pActivity 5.8)
PXS-5153A: LOXL2 (covalent; biochemical pActivity 7.7; cellular pActivity 7.7); LOX (biochemical pActivity 5.9)
PD170616: LOXL2 (covalent; biochemical pActivity 7.7; cellular pActivity 7.7); LOX (biochemical pActivity 6.0)
PD170590: LOXL2 (covalent; biochemical pActivity 7.7; cellular pActivity 7.7); LOX (biochemical pActivity 6.3)
PD170592: LOXL2 (covalent; biochemical pActivity 7.9; cellular pActivity 7.9); LOX (biochemical pActivity 6.2)
PD078603: LOXL3 (biochemical pActivity 6.67); LOX (cellular pActivity 5.23); LOXL2 (cellular pActivity 6.72)
PD169091: LOXL3 (cellular pActivity 5.41); LOX (covalent); LOXL2 (covalent; biochemical pActivity 6.52; cellular pActivity 6.52)
LSN3353871: LPA (biochemical pActivity 6.82)
Muvalaplin: LPA (inhibitor)
PD133169: LPAR1
PD133171: LPAR1
PD133173: LPAR1
PD133176: LPAR1
alkyl OMPT: LPAR1 (agonist; biochemical pActivity 6.15; cellular pActivity 6.24); LPAR3 (agonist; biochemical pActivity 7.21; cellular pActivity 7.1)
